# abnormal morphology of bones of the lower limbs

Organism: Homo sapiens
Source: Harmonizome dataset HPO Gene-Disease Associations
Set type: phenotype
Association: gene-phenotype associations by mapping disease genes to disease phenotypes
Measurement: association by data aggregation

Genes (82):
FLNA HYLS1 IDUA GPC6 CHST3 COL1A1 CANT1 POR PCYT1A CHSY1 EZH2 TRPS1 DCHS1 VDR MMP13 SMOC1 FGFR1 TRPV4 VPS13B P3H1 MAN2B1 HDAC4 POC1A PTHLH COL11A1
PHYH WDR19 COL2A1 SCARF2 PRKAR1A AGPS RBPJ IFT122 SMARCA2 CYP27B1 AMER1 B3GLCT NPR2 SLC26A2 EIF4A3 DYNC2H1 IHH CLCN5 KCNJ2 SHOX DDR2 PORCN PCNT ATR PDE4D
LMBR1 GLI3 TCTN3 WNT7A HOXA13 SEMA3E CYP2R1 SETBP1 RAB33B FGFR2 SOX9 TBX4 COL1A2 FAT4 SLC34A3 DYM NEK1 SALL1 SIL1 DYNC2I1 CHD7 HOXD13 PLOD2 GNAS FLNB
COL10A1 LIFR ZBTB16 NEK8 PHEX RNU4ATAC GDF5

Link: http://compbio.charite.de/hpoweb/showterm?id=HP:0040066
